Organism: Rattus norvegicus
Source: Gene Ontology annotations
Aspect: biological process
Evidence codes: IEA electronic annotation; ISO sequence orthology

Genes annotated directly (2):
- Sfrp1 (secreted frizzled-related protein 1): involved in, ISO
- Sfrp2 (secreted frizzled-related protein 2): involved in, IEA; ISO

Further genes annotated to more specific terms (1):
- Dkk1 (dickkopf WNT signaling pathway inhibitor 1)

GO term: regulation of midbrain dopaminergic neuron differentiation
Any process that modulates the frequency, rate or extent of midbrain dopaminergic neuron differentiation.
Identifier: GO:1904956
Synonyms: regulation of DA neurogenesis from midbrain floor plate; regulation of mDA neuron differentiation; regulation of midbrain DA neurogenesis; regulation of midbrain dopaminergic neuron production
Parent terms: is a regulation of dopaminergic neuron differentiation
Regulates: regulates midbrain dopaminergic neuron differentiation
Child terms with annotated genes: positive regulation of midbrain dopaminergic neuron differentiation (1)
